Relations of Homo sapiens UBAC2 in curated interaction databases, through Pathway Commons

UBAC2 interacts with ABHD14A (BioGRID) [PMID 33961781]; ACAD9 (BioGRID) [PMID 32877691]; ACP3 (BioGRID) [PMID 28675297]; ACTA1 (IntAct/BioGRID) [PMID 22119785]; ADIPOR2 (BioGRID) [PMID 35993436]; ADORA1 (BioGRID) [PMID 33961781]; AMFR (IntAct/BioGRID) [PMID 22119785, 26424800, 31073040, 32614325]; ANK2 (IntAct/BioGRID) [PMID 22119785]; APEX1 (BioGRID) [PMID 28986522]; APLNR (BioGRID) [PMID 33961781]; ARF6 (BioGRID) [PMID 34079125]; ATG9A (BioGRID) [PMID 33961781]; ATP2A1 (BioGRID) [PMID 34079125]; ATP6AP2 (IntAct/BioGRID) [PMID 26496610]; ATP6V1C1 (BioGRID) [PMID 22939629]; ATXN3 (BioGRID) [PMID 29111377]; BAG3 (IntAct/BioGRID) [PMID 26496610]; C3orf52 (BioGRID) [PMID 33961781]; CALCOCO2 (IntAct/BioGRID) [PMID 25416956]; CALML5 (BioGRID) [PMID 33961781]; CAND1 (IntAct/BioGRID) [PMID 22119785]; CCNF (BioGRID) [PMID 36114006]; CDC42 (BioGRID) [PMID 31871319]; CFTR (IntAct/BioGRID) [PMID 26618866]; CHRNA1 (BioGRID) [PMID 33961781].
UBAC2 interacts with CHRNA7 (BioGRID) [PMID 33961781]; CLEC11A (BioGRID) [PMID 33961781]; CLEC16A (BioGRID) [PMID 36538041]; CLPP (BioGRID) [PMID 32628020]; CLPTM1 (IntAct/BioGRID) [PMID 22119785]; CLRN2 (BioGRID) [PMID 33961781]; CMKLR1 (BioGRID) [PMID 33961781]; CNGA4 (BioGRID) [PMID 33961781]; COX4I1 (BioGRID) [PMID 34079125]; CPA4 (IntAct/BioGRID) [PMID 26186194, 28514442]; CSNK1A1 (BioGRID) [PMID 27684187]; CYP19A1 (BioGRID) [PMID 33961781]; DCTN1 (IntAct) [PMID 32814053]; DERL1 (BioGRID) [PMID 34079125]; DUSP9 (BioGRID) [PMID 27432908]; EMC1 (IntAct/BioGRID) [PMID 22119785]; EMC2 (IntAct/BioGRID) [PMID 22119785]; EMC3 (IntAct/BioGRID) [PMID 22119785]; EMD (IntAct/BioGRID) [PMID 22119785]; ERLIN1 (IntAct/BioGRID) [PMID 22119785]; ERLIN2 (IntAct/BioGRID) [PMID 22119785]; EXD2 (BioGRID) [PMID 32877691]; FAF2 (IntAct/BioGRID) [PMID 22119785, 23297223, 26389662, 26424800, 28514442, 31073040]; FAM120C (BioGRID) [PMID 29395067]; FASTKD5 (BioGRID) [PMID 32877691].
UBAC2 interacts with GABRD (BioGRID) [PMID 33961781]; GCN1 (IntAct/BioGRID) [PMID 22119785]; GDE1 (BioGRID) [PMID 33961781]; GET4 (IntAct/HPRD) [PMID 16169070]; GLUL (BioGRID) [PMID 33961781]; GOLT1B (IntAct/BioGRID) [PMID 26496610]; GP5 (BioGRID) [PMID 33961781]; GPR182 (BioGRID) [PMID 33961781]; HAL (IntAct/BioGRID) [PMID 26186194, 28514442]; HM13 (IntAct/BioGRID) [PMID 22119785]; HNRNPM (IntAct/BioGRID) [PMID 22119785]; HSCB (IntAct/BioGRID) [PMID 28380382]; HSP90AB2P (IntAct) [PMID 22119785]; HSPB1 (IntAct) [PMID 32814053]; IFT70B (IntAct/BioGRID) [PMID 27173435]; KCNA2 (BioGRID) [PMID 33961781]; KCNC4 (BioGRID) [PMID 33961781]; KCNK16 (BioGRID) [PMID 33961781]; KIF1B (IntAct) [PMID 32814053]; KLK7 (IntAct/BioGRID) [PMID 26186194, 28514442]; KMT2D (IntAct/BioGRID) [PMID 22119785]; KPRP (IntAct/BioGRID) [PMID 26186194, 28514442]; LIN28A (IntAct) [PMID 34816099]; LMBR1L (BioGRID) [PMID 31073040]; LMO7 (IntAct/HPRD) [PMID 16169070].
UBAC2 interacts with LONP1 (BioGRID) [PMID 32877691]; LRRC59 (IntAct/BioGRID) [PMID 22119785]; MIR182 (BioGRID) [PMID 32913183]; MME (IntAct/BioGRID) [PMID 17342744]; NONO (BioGRID) [PMID 22939629]; NPC1 (BioGRID) [PMID 33144569]; NPLOC4 (BioGRID) [PMID 26389662]; OR2A4 (BioGRID) [PMID 33961781]; PANX1 (BioGRID) [PMID 34079125]; PCYOX1 (IntAct/BioGRID) [PMID 26186194, 28514442]; PDHA1 (BioGRID) [PMID 34079125]; PEX19 (IntAct/BioGRID) [PMID 22119785]; PEX3 (BioGRID) [PMID 34079125]; PHB1 (BioGRID) [PMID 27025967]; PIGH (BioGRID) [PMID 33961781]; PLEKHA4 (BioGRID) [PMID 31091453]; PRKDC (IntAct/BioGRID) [PMID 22119785]; PRKN (IntAct) [PMID 32814053]; PRPF8 (BioGRID) [PMID 34079125]; PTEN (BioGRID) [PMID 35271311]; PTPRH (BioGRID) [PMID 28675297]; RAB35 (IntAct/BioGRID) [PMID 22119785]; RAB7A (IntAct/BioGRID) [PMID 22119785]; RBM47 (BioGRID) [PMID 29395067]; REEP5 (BioGRID) [PMID 34079125].
UBAC2 interacts with RHOA (BioGRID) [PMID 31871319]; RHOC (BioGRID) [PMID 31871319]; RHOG (BioGRID) [PMID 31871319]; RHOH (BioGRID) [PMID 31871319]; RHOJ (BioGRID) [PMID 31871319]; RHOU (BioGRID) [PMID 31871319]; RNF11 (IntAct) [PMID 32814053]; RNF185 (BioGRID) [PMID 32738194, 33961781]; RNF4 (BioGRID) [PMID 29180619]; RPL10 (IntAct/BioGRID) [PMID 22119785]; RPL27A (IntAct) [PMID 22119785]; RPN1 (BioGRID) [PMID 34079125]; RPN2 (IntAct/BioGRID) [PMID 22119785]; RPS18 (IntAct) [PMID 22119785]; S100A16 (IntAct/BioGRID) [PMID 26186194, 28514442]; S100A7A (BioGRID) [PMID 33961781]; SDC3 (BioGRID) [PMID 28675297]; SEC22B (IntAct/BioGRID) [PMID 22119785]; SERPINB4 (BioGRID) [PMID 33961781]; SIDT2 (BioGRID) [PMID 33961781]; SLC16A11 (IntAct) [PMID 28666119]; SLC17A2 (IntAct/BioGRID) [PMID 28514442, 33961781]; SLC22A23 (BioGRID) [PMID 33961781]; SLC22A9 (BioGRID) [PMID 33961781]; SLC25A46 (BioGRID) [PMID 32877691].
UBAC2 interacts with SLC25A51 (BioGRID) [PMID 32877691]; SLC39A4 (BioGRID) [PMID 33961781]; SLC6A5 (BioGRID) [PMID 33961781]; SOCS2 (BioGRID) [PMID 28883622]; SPRTN (BioGRID) [PMID 33567341]; STK17B (IntAct/BioGRID) [PMID 26496610]; SURF4 (IntAct/BioGRID) [PMID 22119785]; SYVN1 (BioGRID) [PMID 26424800]; TAP2 (BioGRID) [PMID 35961308]; TBC1D15 (IntAct/BioGRID) [PMID 22119785, 28514442, 33961781]; TBC1D17 (IntAct/BioGRID) [PMID 22119785, 33961781]; TGOLN2 (BioGRID) [PMID 35696571]; TIPARP (BioGRID) [PMID 35439318]; TMED9 (IntAct/BioGRID) [PMID 22119785]; TMEM150A (BioGRID) [PMID 33961781]; TMEM201 (IntAct/BioGRID) [PMID 22119785]; TMEM31 (BioGRID) [PMID 33961781]; TMEM43 (IntAct/BioGRID) [PMID 22119785]; TMEM63A (BioGRID) [PMID 33961781]; TOMM40 (IntAct/BioGRID) [PMID 22119785]; TP53 (BioGRID) [PMID 32807901]; TPT1 (BioGRID) [PMID 28846114]; TPTE (BioGRID) [PMID 28675297]; TRIM23 (BioGRID) [PMID 35844135]; TRIM67 (BioGRID) [PMID 36215168].
UBAC2 interacts with TSFM (BioGRID) [PMID 32877691]; TSPAN17 (BioGRID) [PMID 33961781]; TSPAN5 (BioGRID) [PMID 33961781]; TSR1 (BioGRID) [PMID 22939629]; TUBA1A (IntAct/BioGRID) [PMID 22119785]; TUBA8 (IntAct/BioGRID) [PMID 22119785]; TUBB7P (BioGRID) [PMID 22119785]; UBB (BioGRID) [PMID 33961781]; UBC (BioGRID) [PMID 22119785, 23760507, 28190767, 31699778]; UBE2L6 (BioGRID) [PMID 27684187]; UBE3A (IntAct) [PMID 29426014]; UFD1 (BioGRID) [PMID 26389662, 33961781]; VAPA (IntAct/BioGRID) [PMID 22119785]; VCP (BioGRID) [PMID 29599191, 31073040, 35271311]; VDAC1 (IntAct/BioGRID) [PMID 22119785]; VWA8 (BioGRID) [PMID 32877691]; WFS1 (IntAct) [PMID 32814053]; XKR6 (BioGRID) [PMID 33961781]; ZMYM2 (BioGRID) [PMID 32891193]; ZRANB1 (BioGRID) [PMID 33853758, 35944360].